microRNA set: protein C-terminal S-isoprenylcysteine carboxyl O-methyltransferase activity (GO:0004671)
Species: Homo sapiens
Database: miEAA, GO Annotations indirect mature

microRNAs (64):
- hsa-miR-106a-5p
- hsa-miR-106b-5p
- hsa-miR-1224-3p
- hsa-miR-124-3p
- hsa-miR-1260a
- hsa-miR-1260b
- hsa-miR-1292-3p
- hsa-miR-130b-3p
- hsa-miR-17-5p
- hsa-miR-20a-5p
- hsa-miR-20b-5p
- hsa-miR-210-3p
- hsa-miR-218-5p
- hsa-miR-219b-5p
- hsa-miR-26b-5p
- hsa-miR-302a-3p
- hsa-miR-302b-3p
- hsa-miR-302c-3p
- hsa-miR-302d-3p
- hsa-miR-302e
- hsa-miR-3120-5p
- hsa-miR-3145-5p
- hsa-miR-3179
- hsa-miR-331-3p
- hsa-miR-3650
- hsa-miR-3714
- hsa-miR-372-3p
- hsa-miR-373-3p
- hsa-miR-3910
- hsa-miR-4433a-5p
- hsa-miR-4433b-5p
- hsa-miR-4436b-3p
- hsa-miR-4438
- hsa-miR-4475
- hsa-miR-4797-5p
- hsa-miR-5009-3p
- hsa-miR-501-5p
- hsa-miR-506-3p
- hsa-miR-508-5p
- hsa-miR-519a-3p
- hsa-miR-519b-3p
- hsa-miR-519c-3p
- hsa-miR-519d-3p
- hsa-miR-520a-3p
- hsa-miR-520b-3p
- hsa-miR-520c-3p
- hsa-miR-520d-3p
- hsa-miR-520e-3p
- hsa-miR-526b-3p
- hsa-miR-6499-3p
- hsa-miR-6504-3p
- hsa-miR-6807-5p
- hsa-miR-6808-5p
- hsa-miR-6834-3p
- hsa-miR-6850-3p
- hsa-miR-6864-5p
- hsa-miR-6888-3p
- hsa-miR-6893-5p
- hsa-miR-7151-3p
- hsa-miR-7515
- hsa-miR-7845-5p
- hsa-miR-873-5p
- hsa-miR-93-5p
- hsa-miR-940
